# cell-cell junction organization

Organism: Homo sapiens
Source: miEAA, miRPathDB GO Biological process mature

microRNAs (17):
hsa-miR-128-1-5p, hsa-miR-148a-3p, hsa-miR-199a-5p, hsa-miR-200a-3p, hsa-miR-155-5p, hsa-miR-144-5p, hsa-miR-4505, hsa-miR-128-2-5p, hsa-miR-5787, hsa-miR-1179, hsa-miR-133a-5p, hsa-miR-145-5p, hsa-miR-6813-5p, hsa-miR-203a-3p, hsa-miR-6877-5p, hsa-miR-200c-3p, hsa-miR-200b-3p
